# abnormal foot bone ossification

Organism: Homo sapiens
Source: Harmonizome dataset HPO Gene-Disease Associations
Set type: phenotype
Association: gene-phenotype associations by mapping disease genes to disease phenotypes
Measurement: association by data aggregation

An abnormality of the formation and mineralization of any bone of the skeleton of foot. (Human Phenotype Ontology, HP_0010675)

Genes (11):
- CANT1 (calcium activated nucleotidase 1)
- COL2A1 (collagen type II alpha 1 chain)
- EBP (EBP cholestenol delta-isomerase)
- EIF2AK3 (eukaryotic translation initiation factor 2 alpha kinase 3)
- FLNA (filamin A)
- HOXA13 (homeobox A13)
- LBR (lamin B receptor)
- MATN3 (matrilin 3)
- PTH1R (parathyroid hormone 1 receptor)
- SLC35D1 (solute carrier family 35 member D1)
- TRIP11 (thyroid hormone receptor interactor 11)

Link: http://compbio.charite.de/hpoweb/showterm?id=HP:0010675
